Ambiguous genitalia, male
Homo sapiens, DisGeNET, all sources

UMLS: C4021823
Class: Finding

Score 0.1 to 0.3 (13):
CYB5A, CYP11A1, CYP17A1, DHCR24, HSD3B2, POR, SRD5A2, SRY, TBX15, TSPYL1, WT1, RLIM, MKS1
